body morphogenesis
Homo sapiens, Harmonizome dataset GO Biological Process Annotations 2015

The process in which the anatomical structures of the soma are generated and organized. (Gene Ontology, GO_0010171)

Link: http://amigo.geneontology.org/amigo/term/GO:0010171
Set type: biological process

Genes (12):
- IFT122 (intraflagellar transport 122)
- CDON (cell adhesion associated, oncogene regulated)
- FUZ (fuzzy planar cell polarity protein)
- GREM2 (gremlin 2, DAN family BMP antagonist)
- GATAD2A (GATA zinc finger domain containing 2A)
- GNAS (GNAS complex locus)
- TFAP2A (transcription factor AP-2 alpha)
- ZNF281 (zinc finger protein 281)
- GPC3 (glypican 3)
- OFD1 (OFD1 centriole and centriolar satellite protein)
- NCKAP1 (NCK associated protein 1)
- MAB21L2 (mab-21 like 2)
